# L-galactose dehydrogenase activity

Organism: Arabidopsis thaliana
Source: Gene Ontology annotations
Aspect: molecular function
Evidence codes: IBA biological aspect of ancestor; IDA direct assay; IEA electronic annotation

Catalysis of the reaction: L-galactose + NAD+ = L-galactono-1,4-lactone + NADH + H+.

Genes annotated directly (1):
- AT4G33670 (NAD(P)-linked oxidoreductase superfamily protein): enables, IDA PMID:12047629; IEA; IBA

Identifier: GO:0010349
Parent terms: is a oxidoreductase activity, acting on the CH-OH group of donors, NAD or NADP as acceptor
